GO term: aspartic-type endopeptidase activity
Species: Rattus norvegicus
Database: Gene Ontology annotations
Description: Catalysis of the hydrolysis of internal, alpha-peptide bonds in a polypeptide chain by a mechanism in which a water molecule bound by the side chains of aspartic residues at the active center acts as a nucleophile.
Identifier: GO:0004190
Synonyms: aspartic endopeptidase activity
Parent terms: is a endopeptidase activity; is a aspartic-type peptidase activity
Child terms with annotated genes: aspartic endopeptidase activity, intramembrane cleaving (8)
Aspect: molecular function
Evidence codes: IBA biological aspect of ancestor; IDA direct assay; IEA electronic annotation; ISO sequence orthology; ISS sequence or structural similarity

Genes annotated directly (11):
- Bace1 (beta-secretase 1): enables, IEA; ISS; IBA; ISO
- Bace2 (beta-secretase 2): enables, IEA; ISS; IBA; ISO
- Ctsd (cathepsin D): enables, IEA; IBA; ISO
- Ctse (cathepsin E): enables, IDA PMID:8157122; IEA; IBA; ISO
- Pepf (pepsinogen F): enables, IEA; IBA; ISO
- Pgc (progastricsin): enables, IEA; IBA; ISO
- Pip (prolactin induced protein): enables, IBA; ISO
- Ren (renin): enables, IEA; ISS; IBA; ISO
- Sppl2c (signal peptide peptidase like 2C): enables, ISO
- Sval1 (seminal vesicle antigen-like 1): enables, IBA
- Sval2 (seminal vesicle antigen-like 2): enables, IBA

Genes annotated directly: enables, IEA; IBA (5):
Cym Ddi1 Napsa Nrip2 Nrip3

Genes annotated directly: enables, IEA; ISO (5):
- Ddi2 (DDI proteasomal shuttling factor 2)
- Casp3 (caspase 3)
- Asprv1 (aspartic peptidase, retroviral-like 1)
- Casp7 (caspase 7)
- Psen1 (presenilin 1)

Further genes annotated to more specific terms (6):
Sppl2b, Ncstn, Psen2, Sppl3, Sppl2a, Hm13
